Gene set: endosome
Organism: Homo sapiens
Source: Harmonizome dataset GeneRIF Biological Term Annotations
Set type: biological term
Association: gene-biological term associations from literature-supported statements describing functions of genes
Measurement: association by literature curation
A membrane-bounded organelle to which materials ingested by endocytosis are delivered. (Gene Ontology, GO_0005768)

Genes (111):
- CLN5 (CLN5 lysosomal BMP synthase)
- NOTCH1 (notch receptor 1)
- SNX4 (sorting nexin 4)
- RAB8A (RAB8A, member RAS oncogene family)
- RAB5A (RAB5A, member RAS oncogene family)
- ALS2 (alsin Rho guanine nucleotide exchange factor ALS2)
- RILP (Rab interacting lysosomal protein)
- KCNA5 (potassium voltage-gated channel subfamily A member 5)
- CDH1 (cadherin 1)
- SCN5A (sodium voltage-gated channel alpha subunit 5)
- MET (MET proto-oncogene, receptor tyrosine kinase)
- FCGRT (Fc gamma receptor and transporter)
- RPS6KC1 (ribosomal protein S6 kinase C1)
- RGS4 (regulator of G protein signaling 4)
- MTMR2 (myotubularin related protein 2)
- SCAMP3 (secretory carrier membrane protein 3)
- TLR3 (toll like receptor 3)
- TBC1D10A (TBC1 domain family member 10A)
- CXCR4 (C-X-C motif chemokine receptor 4)
- PTPN1 (protein tyrosine phosphatase non-receptor type 1)
- SNX3 (sorting nexin 3)
- VCP (valosin containing protein)
- MYO5B (myosin VB)
- RAB7B (RAB7B, member RAS oncogene family)
- AAK1 (AP2 associated kinase 1)
- NPC1 (NPC intracellular cholesterol transporter 1)
- MICALL1 (MICAL like 1)
- CCDC88A (coiled-coil and HOOK domain protein 88A)
- MDM2 (MDM2 proto-oncogene)
- SH3TC2 (SH3 domain and tetratricopeptide repeats 2)
- TSG101 (tumor susceptibility 101)
- CTSB (cathepsin B)
- SNX2 (sorting nexin 2)
- VPS41 (VPS41 subunit of HOPS complex)
- SPAST (spastin)
- RABEP1 (rabaptin, RAB GTPase binding effector protein 1)
- STAM (signal transducing adaptor molecule)
- CDC42 (cell division cycle 42)
- SNX10 (sorting nexin 10)
- VPS45 (vacuolar protein sorting 45 homolog)
- DEFA1 (defensin alpha 1)
- RABGEF1 (RAB guanine nucleotide exchange factor 1)
- PRDX3 (peroxiredoxin 3)
- TOM1 (target of myb1 membrane trafficking protein)
- OCRL (OCRL inositol polyphosphate-5-phosphatase)
- EHD3 (EH domain containing 3)
- PLEKHF2 (pleckstrin homology and FYVE domain containing 2)
- ITGB1 (integrin subunit beta 1)
- CTSS (cathepsin S)
- RBSN (rabenosyn, RAB effector)
- EHD4 (EH domain containing 4)
- IFNA1 (interferon alpha 1)
- RAB11A (RAB11A, member RAS oncogene family)
- PDX1 (pancreatic and duodenal homeobox 1)
- USP8 (ubiquitin specific peptidase 8)
- PRKCG (protein kinase C gamma)
- MAP3K10 (mitogen-activated protein kinase kinase kinase 10)
- SH3GLB1 (SH3 domain containing GRB2 like, endophilin B1)
- TBXA2R (thromboxane A2 receptor)
- STAM2 (signal transducing adaptor molecule 2)
- EGFR (epidermal growth factor receptor)
- EEA1 (early endosome antigen 1)
- ANXA2 (annexin A2)
- RAB11FIP3 (RAB11 family interacting protein 3)
- CTSL (cathepsin L)
- ARF6 (ARF GTPase 6)
- RAC1 (Rac family small GTPase 1)
- PMEPA1 (prostate transmembrane protein, androgen induced 1)
- ADRB2 (adrenoceptor beta 2)
- RAB22A (RAB22A, member RAS oncogene family)
- ANXA8 (annexin A8)
- VPS39 (VPS39 subunit of HOPS complex)
- CD74 (CD74 molecule)
- SLC9A8 (solute carrier family 9 member A8)
- PLEKHF1 (pleckstrin homology and FYVE domain containing 1)
- MAPK14 (mitogen-activated protein kinase 14)
- RAB9A (RAB9A, member RAS oncogene family)
- ROBO3 (roundabout guidance receptor 3)
- GPBAR1 (G protein-coupled bile acid receptor 1)
- IL6 (interleukin 6)
- COPA (coat protein complex I subunit alpha)
- OSBPL1A (oxysterol binding protein like 1A)
- GOLGA1 (golgin A1)
- TFRC (transferrin receptor)
- ALMS1 (ALMS1 centrosome and basal body associated protein)
- TICAM2 (TIR domain containing adaptor molecule 2)
- HDAC6 (histone deacetylase 6)
- RIGI (RNA sensor RIG-I)
- RAB1A (RAB1A, member RAS oncogene family)
- ARL1 (ARF like GTPase 1)
- PACSIN2 (protein kinase C and casein kinase substrate in neurons 2)
- IST1 (IST1 factor associated with ESCRT-III)
- ALS2CL (ALS2 C-terminal like)
- PIK3C3 (phosphatidylinositol 3-kinase catalytic subunit type 3)
- HGS (hepatocyte growth factor-regulated tyrosine kinase substrate)
- EPS15 (epidermal growth factor receptor pathway substrate 15)
- APP (amyloid beta precursor protein)
- BACE1 (beta-secretase 1)
- LAMTOR1 (late endosomal/lysosomal adaptor, MAPK and MTOR activator 1)
- PLA2G4A (phospholipase A2 group IVA)
- STAMBP (STAM binding protein)
- APBB2 (amyloid beta precursor protein binding family B member 2)
- DEFA5 (defensin alpha 5)
- RAB7A (RAB7A, member RAS oncogene family)
- SLC12A3 (solute carrier family 12 member 3)
- DCTN1 (dynactin subunit 1)
- RAB31 (RAB31, member RAS oncogene family)
- SNX1 (sorting nexin 1)
- SLC4A4 (solute carrier family 4 member 4)
- OPRL1 (opioid related nociceptin receptor 1)
- CCR5 (C-C motif chemokine receptor 5)
